# phosphatidylserine flippase activity

Organism: Schizosaccharomyces pombe
Source: Gene Ontology annotations
Aspect: molecular function
Evidence codes: ISS sequence or structural similarity

Catalysis of the movement of phosphatidylserine from the exoplasmic to the cytosolic leaflet of a membrane, using energy from the hydrolysis of ATP.

Genes annotated directly (2):
- neo1 (flippase Neo1): enables, ISS
- SPOM_SPBC887.12 (P-type ATPase): enables, ISS

Identifier: GO:0140346
Synonyms: phosphatidylserine flippase activity (exoplasmic to cytosolic leaflet)
Parent terms: is a aminophospholipid flippase activity; is a glycerophospholipid flippase activity
